RNA polymerase II promoter clearance
Drosophila melanogaster, Gene Ontology annotations

A process that mediates the transition from the initiation to the elongation phases of transcription by RNA polymerase II, generally including a conformational change from the initiation conformation to the elongation conformation. Promoter clearance often involves breaking contact with transcription factors involved only in the initiation phase and making contacts with elongation specific factors.

Identifier: GO:0001111
Synonyms: promoter clearance from RNA polymerase II promoter; promoter escape from RNA polymerase II promoter; promoter-paused RNA polymerase II release
Parent terms: is a promoter clearance during DNA-templated transcription; part of transcription by RNA polymerase II
Aspect: biological process
Evidence codes: IDA direct assay; IEA electronic annotation; ISS sequence or structural similarity; TAS traceable author statement

Genes annotated directly (8):
- Tfb4 (Transcription factor B4): involved in, ISS PMID:10908585
- Cdk7 (Cyclin-dependent kinase 7): involved in, IDA PMID:12972606
- hay (haywire): involved in, TAS PMID:1454518
- Tfb1 (Transcription factor B1): involved in, ISS PMID:12509240
- CG15160 (uncharacterized protein): involved in, IEA
- Xpd (Xeroderma pigmentosum D): involved in, ISS PMID:10198066
- mrn (marionette): involved in, ISS PMID:17339330
- Ssl1 (Suppressor of stem-loop mutation): involved in, ISS PMID:10908585
